synaptic vesicle
Xenopus laevis, Gene Ontology annotations

A secretory organelle, typically 50 nm in diameter, of presynaptic nerve terminals; accumulates in high concentrations of neurotransmitters and secretes these into the synaptic cleft by fusion with the 'active zone' of the presynaptic plasma membrane.

Identifier: GO:0008021
Parent terms: is a exocytic vesicle; part of presynapse
Child terms with annotated genes: synaptic vesicle membrane (48)
Aspect: cellular component
Evidence codes: IEA electronic annotation; ISS sequence or structural similarity

Genes annotated directly (1):
- slc32a1.S (solute carrier family 32 member 1 S homeolog): located in, ISS

Genes annotated directly: located in, IEA (20):
- cops4.L (COP9 signalosome subunit 4 L homeolog)
- cops5.L (COP9 signalosome subunit 5 L homeolog)
- cops5.S (COP9 signalosome subunit 5 S homeolog)
- mff.S (mitochondrial fission factor S homeolog)
- rabac1.L (Rab acceptor 1 (prenylated) L homeolog)
- rabac1.S (Rab acceptor 1 (prenylated) S homeolog)
- rogdi.L (rogdi homolog L homeolog)
- rogdi.S (rogdi homolog S homeolog)
- syn1.S (synapsin I S homeolog)
- syn2.L (synapsin II L homeolog)
- syn2.S (synapsin II S homeolog)
- syn3.L (synapsin III L homeolog)
- syp.L (synaptophysin L homeolog)
- syp.S (synaptophysin S homeolog)
- sypl1.L (synaptophysin-like 1 L homeolog)
- sypl2.S (synaptophysin like 2 S homeolog)
- tmem230.L (transmembrane protein 230 L homeolog)
- tmem230.S (transmembrane protein 230 S homeolog)
- trim9.L (tripartite motif containing 9 L homeolog)
- trim9.S (tripartite motif containing 9 S homeolog)

Further genes annotated to more specific terms (46):
amph.L, atp6ap2.L, atp6ap2.S, atp6v0a1.L, atp6v0a1.S, atp6v0c.L, atp6v0c.S, atp6v1b2.L, atp6v1b2.S, bcl2l1.S, dnm1l.L, dnm1l.S, dtnbp1.L, dtnbp1.S, lamp5.S, ptprd.L, ptprd.S, ptprs.S, rph3a.S, scamp5.2.L, scamp5.2.S, slc17a5.L, slc17a5.S, slc17a6.S, slc17a7.L,
slc17a7.S, slc17a8.L, slc17a8.S, slc30a3.L, snapin.L, snapin.S, stx1a.L, sv2a.L, sv2a.S, sv2b.L, sv2b.S, sv2c.L, sv2c.S, svop.L, syt1.S, syt12.S, syt5.L, syt7.L, tmem163.L, tmem163.S, vamp2.L
